# clathrin-coated vesicle membrane

Organism: Arabidopsis thaliana
Source: Gene Ontology annotations
Aspect: cellular component
Evidence codes: IEA electronic annotation

The lipid bilayer surrounding a clathrin-coated vesicle.

Genes annotated directly: located in, IEA (15):
AT4G23460, VSR3, AT5G11490, AT1G10730, VSR1, VSR2, AP19, HAP13, VSR6, AT1G60070, VSR4, VSR5, GAMMA-ADAPTIN 1, AT4G35410, AT4G11380

Further genes annotated to more specific terms (18):
ABCI18, alpha-ADR, AT1G08670, AT1G47830, AT2G20760, AT2G43160, AT3G08530, AT3G11130, AT3G23350, AT3G46540, AT3G51890, AT3G59290, AT5G11710, AT5G22780, AT5G46630, CLC2, EDR1, VHA-A1

Identifier: GO:0030665
Parent terms: is a coated vesicle membrane; part of clathrin-coated vesicle
Child terms with annotated genes: trans-Golgi network transport vesicle membrane (15); clathrin vesicle coat (24); clathrin-coated endocytic vesicle membrane (4)
